Relations of Homo sapiens FCF1 in MSigDB transcription factor motif sets, through Pathway Commons

FCF1 has its expression controlled by CREB1; E2F1; ELK1; LEF1.